Organism: Homo sapiens
Source: Probes & Drugs

Targets (6):
- RECQL (RecQ like helicase): biochemical pActivity 5.25
- SKA: biochemical pActivity 5.62
- RORC (RAR related orphan receptor C): biochemical pActivity 5.85
- MAPT (microtubule associated protein tau): biochemical pActivity 5.52
- KDM4E (lysine demethylase 4E): biochemical pActivity 4.55
- HTT (huntingtin): biochemical pActivity 5.25

Compound: PD228460
